congenital myopathy 22B
Homo sapiens, Rat Genome Database disease ontology annotations

A congenital myopathy that is characterized by in utero onset of severe muscle weakness manifest as fetal akinesia and that has material basis in homozygous or compound heterozygous mutation in the SCN4A gene on chromosome 17q23.

Identifier: DOID:0081355
Synonyms: CMYO22B; CMYP22B; congenital myopathy 22B, severe fetal
Parent terms: is a autosomal recessive disease; is a congenital myopathy
Evidence codes: IAGP association of genotype and phenotype

Genes annotated directly (2):
- SCN4A (sodium voltage-gated channel alpha subunit 4): IAGP from ClinVar; IAGP from OMIM; IAGP from ClinVar PMID:10944223; 10 more
- GANAB (glucosidase II alpha subunit): IAGP from ClinVar PMID:25741868
